Organism: Candida parapsilosis CDC317
Source: Gene Ontology annotations
Aspect: molecular function
Evidence codes: IEA electronic annotation

Genes annotated directly (1):
- RBK1: enables, IEA

GO term: ribokinase activity
Catalysis of the reaction: ATP + D-ribose = ADP + D-ribose 5-phosphate.
Identifier: GO:0004747
Parent terms: is a phosphotransferase activity, alcohol group as acceptor; is a carbohydrate kinase activity
